Organism: Rattus norvegicus
Source: Gene Ontology annotations
Aspect: biological process
Evidence codes: IBA biological aspect of ancestor; IDA direct assay; IEA electronic annotation; ISO sequence orthology; ISS sequence or structural similarity

Genes annotated directly (5):
- Rgs8 (regulator of G-protein signaling 8): involved in, IDA PMID:9394004
- Lrrk2 (leucine-rich repeat kinase 2): involved in, ISS (occurs in forebrain); IBA; IEA; ISO
- Gabrb3 (gamma-aminobutyric acid type A receptor subunit beta 3): acts upstream of or within, ISO
- Dtnbp1 (dystrobrevin binding protein 1): involved in, IDA PMID:17989303
- Alk (ALK receptor tyrosine kinase): acts upstream of or within, ISO

Further genes annotated to more specific terms (9):
Cav2, Drd2, Drd3, Palm, Prkca, Prkcb, Prmt5, Rgs4, Vps35

GO term: regulation of dopamine receptor signaling pathway
Any process that modulates the frequency, rate or extent of a dopamine receptor signaling pathway activity. A dopamine receptor signaling pathway is the series of molecular signals generated as a consequence of a dopamine receptor binding to one of its physiological ligands.
Identifier: GO:0060159
Synonyms: regulation of dopamine receptor signalling pathway
Parent terms: is a regulation of G protein-coupled receptor signaling pathway
Regulates: regulates G protein-coupled dopamine receptor signaling pathway
Child terms with annotated genes: negative regulation of dopamine receptor signaling pathway (6); positive regulation of dopamine receptor signaling pathway (5); regulation of adenylate cyclase-inhibiting dopamine receptor signaling pathway (1)
